Disease: angioedema, hereditary, 6
Species: Homo sapiens
Database: GenCC gene-disease validity submissions
Identifier: MONDO:0023660

Genes (1):
- KNG1 (kininogen 1): limited (unknown, Labcorp Genetics (formerly Invitae)) PMID:31087670 PMID:33114181; moderate (autosomal dominant, PanelApp Australia) PMID:31087670 PMID:33114181
